Organism: Homo sapiens
Source: LncTarD

Positively regulated targets (2):
- CDC14A (cell division cycle 14A): Lung adenocarcinoma, ceRNA(miR-22-5p), cell proliferation(-);cell migration(-);cell invasion(-); PMID 34603911
- PROX1 (prospero homeobox 1): Breast cancer, ceRNA(miR-423-5p), cell proliferation(+);cell migration(+);angiogenesis(+); PMID 31213129

Negatively regulated targets (1):
- WNT2 (Wnt family member 2): Breast cancer, transcriptional regulation, WNT2/beta-catenin signaling pathway(-);chemosensitivity(+);prognosis; PMID 30791958

Regulator (lncRNA or gene): LINC00968 (long independently transcribed non-coding RNA 968)
